Organism: Rattus norvegicus
Source: Gene Ontology annotations
Aspect: biological process
Evidence codes: ISS sequence or structural similarity

Genes annotated directly (2):
- Septin7 (septin 7): involved in, ISS
- Wdpcp (WD repeat containing planar cell polarity effector): involved in, ISS

GO term: regulation of embryonic cell shape
Any process that modulates the surface configuration of an embryonic cell.
Identifier: GO:0016476
Parent terms: is a regulation of cell shape; is a regulation of embryonic development
